Organism: Homo sapiens
Source: miEAA, GO Annotations indirect mature

microRNAs (27):
- hsa-let-7a-3p
- hsa-let-7b-3p
- hsa-let-7f-1-3p
- hsa-miR-1-3p
- hsa-miR-105-5p
- hsa-miR-125b-5p
- hsa-miR-1277-5p
- hsa-miR-155-5p
- hsa-miR-16-5p
- hsa-miR-21-3p
- hsa-miR-21-5p
- hsa-miR-23b-3p
- hsa-miR-300
- hsa-miR-324-5p
- hsa-miR-381-3p
- hsa-miR-3924
- hsa-miR-4289
- hsa-miR-4666a-3p
- hsa-miR-4742-3p
- hsa-miR-486-5p
- hsa-miR-587
- hsa-miR-664a-3p
- hsa-miR-7-1-3p
- hsa-miR-7-2-3p
- hsa-miR-7853-5p
- hsa-miR-8064
- hsa-miR-98-3p

microRNA set: 15-hydroxyprostaglandin dehydrogenase (NAD+) activity (GO:0016404)
